# PD233616

Organism: Homo sapiens
Source: Probes & Drugs

Targets (5):
- BLM (BLM RecQ like helicase): biochemical pActivity 4.5
- HTR6 (5-hydroxytryptamine receptor 6): cellular pActivity 5.7
- MAPT (microtubule associated protein tau): biochemical pActivity 4.92
- POLB (DNA polymerase beta): biochemical pActivity 4.75
- TDP1 (tyrosyl-DNA phosphodiesterase 1): biochemical pActivity 4.6
